Organism: Homo sapiens
Source: Harmonizome dataset GeneRIF Biological Term Annotations
Set type: biological term
Association: gene-biological term associations from literature-supported statements describing functions of genes
Measurement: association by literature curation

Genes (327):
RXRA, CXCR2, CENPA, AURKB, MMADHC, IL23R, BCL2L1, ITGB3, GPSM1, ATPSCKMT, PLA2G6, CBY1, CD68, ATP1A1, MC4R, PTGS2, EGFR, FKBP1B, HBA2, TGFB1, CTNNB1, NF1, MSH2, NEWENTRY, IL10,
KRT14, CAV1, MMP3, ESPN, ATP7B, CST9L, ANGPT1, VAMP2, KIT, NOD2, PLA2G2A, CEBPA, ZNF266, MMP1, SELL, IGH, CALR, NPM1, TPO, KITLG, PECAM1, WWTR1, NOS1AP, ATP1B1, PMAIP1,
CRK, ACOT11, ROBO1, KRT5, KCNJ2, RUNX2, TTN, GFAP, PPM1A, BMP2, LMO2, VHL, LCN6, MECP2, FHIT, CFTR, ANKS6, STUB1, EDNRB, TGFB3, APOE, PRKDC, CCND1, FBN1, BIRC2,
CDKN2A, MYH7, TLR4, F2, MKI67, RCAN1, CXCL8, DMD, FMOD, PRNP, CXCR1, FCGRT, ROR2, FRA2H, TOP1, LOXL2, CALCRL, TP53, GLRA3, GNAQ, POU5F1, PKP2, NFKB1, CHRNA9, ALOX15B,
GAPDHS, BRAF, TCERG1, IL12RB1, MLH1, SPINT1, UGDH, ATP2B4, KCNH2, FLT3, PEX5, APLP2, NFKBIA, SLC6A3, NR0B1, THBS1, MTOR, SNCA, MPL, ABCB1, GHRL, IL4, RYR2, KCNE1, RECK,
TFRC, TNMD, FREM1, MMP9, PEX3, BIRC5, ANXA10, GOLPH3, FASLG, APC, NR4A2, SLC14A1, PINK1, TES, CETP, PTEN, PSEN1, FANCD2, PLN, EDNRA, C3AR1, RHCE, SLC4A4, AURKA, GC,
NAT2, VDR, IL4I1, PDE9A, IL1RN, ITGB2, GPX1, FLT4, CCL21, ANGPTL4, LOXL1, TNF, APC2, WDR77, IDH2, PHOSPHO2, ATAT1, MAVS, NCF4, ITGAD, COL11A2, LMX1B, APTX, NME1, ABHD6,
NOX4, CLN6, PIM1, CASP7, UCHL1, S100A1, HMGA2, BIK, TFPI2, MLANA, RPA1, COPS5, ALB, CDKN1B, FOXC1, CRISP3, PET100, SET, HIF1A, IL1R1, HSPA9, XPO1, TLR2, IL6, SERPINB5,
PMS2, ETS1, TP63, HSD17B12, EZR, FLNB, CDH1, CASP8, SPINK5, CDX2, IL2RB, TRIM21, MCL1, BRCA1, CDKN1C, CD24, SERPINE1, LGALS3, CDK5, DNASE1, BACE1, PSIP1, BCL2, SLC11A2, CACNA1A,
AP2M1, NAT1, TIMP3, NOD1, MED14, ARHGEF25, LMNA, NPPB, TG, C5AR1, MAOA, SCN5A, IDH1, MMP2, MSH3, RO60, TERT, PHOSPHO1, DGKD, HNRNPK, KRAS, PRKCQ, TNFSF10, BCL11B, ASPSCR1,
CASR, PKD2, RARA, RYR1, ABL2, TRAPPC4, OLR1, APBA2, WNT5A, F8, HEPH, STIM1, DTNBP1, LRP1, IL1B, RHD, RPS6KA3, KLF4, CAMTA1, PYCARD, MMACHC, NOTCH1, NRAS, POU5F1B, FAS,
CUX1, INHA, MEFV, PPP1R9B, MYC, FRMPD1, ADAMTS1, LOXL3, ACKR2, FOXP3, IFNG, KRT3, ABCC1, TBC1D1, ANTXR1, KCNA5, KIAA0319, VCP, SMAD4, NR5A2, CCL19, TLR9, SRGAP1, F5, TGFB2,
ERBB2, MUC6, MIP, APBB1, PRODH, HNF1A, BSND, MAPK1, MBNL1, DMBT1, ST14, SMAD2, ATM, ERAP1, XRCC3, AGT, NR1D1, YAP1, APP, RPE65, CYP2D6, CD6, TNFAIP6, NRG1, STAT3,
TAGAP, POT1

Set: location
